hypogonadotropic hypogonadism 23 with or without anosmia
Homo sapiens, Alliance of Genome Resources disease annotations

A hypogonadotropic hypogonadism that has material basis in homozygous or compound heterozygous mutation in the LHB gene on chromosome 19q13.

Identifier: DOID:0090091
Synonyms: 46,XY disorder of sex development due to LHB deficiency; 46,XY disorder of sex development due to luteinizing hormone subunit beta deficiency; 46,XY DSD due to LHB deficiency; 46,XY DSD due to luteinizing hormone subunit beta deficiency; fertile eunuch syndrome; HH23
Parent terms: is a autosomal recessive disease; is a hypogonadotropic hypogonadism; is a syndrome; is a eunuchism
Evidence codes: IAGP association of genotype and phenotype

Associated genes (1):
- LHB (luteinizing hormone subunit beta): implicated, IAGP
